alopecia, neurologic defects, and endocrinopathy syndrome
Caenorhabditis elegans, Alliance of Genome Resources disease annotations

A syndrome characterized by alopecia, neurologic defects, and endocrinopathy that has material basis in homozygous or compound heterozygous mutation in the RBM28 gene on chromosome 7q32.1.

Identifier: DOID:0112244
Synonyms: alopecia-progressive neurological defect-endocrinopathy syndrome; ANES; ANE syndrome; RBM28-related condition
Parent terms: is a autosomal recessive disease; is a intellectual disability; is a syndrome; is a endocrine system disease; is a alopecia
Evidence codes: IEA electronic annotation; IMP mutant phenotype

Associated genes (1):
- rbm-28 (RRM domain-containing protein): implicated via orthology, IEA based on RBM28 (Hsa) | implicated, IMP PMID:20937268
